Organism: Homo sapiens
Source: PanelApp Australia gene panels (green: diagnostic grade; amber: borderline; red: low evidence)

Genes on the panel (42):
- ACVRL1 (activin A receptor like type 1): green, (monoallelic; cerebral pulmonary arteriovenous malformation; pulmonary arteriovenous malformation) PMID:16542389
- AKT1 (AKT serine/threonine kinase 1): red, (other; Proteus syndrome, somatic 176920; Cowden syndrome 6 615109) PMID:23246288
- AKT3 (AKT serine/threonine kinase 3): green, (monoallelic; Megalencephaly-polymicrogyria-polydactyly-hydrocephalus syndrome (615937)) PMID:23745724 PMID:22729224
- ARL6IP6 (ARF like GTPase 6 interacting protein 6): red, (biallelic; Cutis marmorata telangiectatica congenita) PMID:31142202
- ATM (ATM serine/threonine kinase): green, (biallelic; Ataxia-telangiectasia, MIM#	208900)
- ATR (ATR checkpoint kinase): red, (monoallelic; Cutaneous telangiectasia and cancer syndrome, familial, MIM#	614564) PMID:22341969
- BRAF (B-Raf proto-oncogene, serine/threonine kinase): red, (other; Sporadic vascular malformations) PMID:29316280 PMID:29461977
- CCM2 (CCM2 scaffold protein): amber, (monoallelic; Cerebral cavernous malformations-2, MIM# 603284) PMID:21543988 PMID:14624391
- CDKN1C (cyclin dependent kinase inhibitor 1C): amber, (monoallelic; Beckwith-Wiedemann syndrome 130650)
- ELMO2 (engulfment and cell motility 2): green, (biallelic; Vascular malformation, primary intraosseous, MIM#606893) PMID:27476657
- ENG (endoglin): green, (monoallelic; Epistaxis (HP:0000421); Spinal arteriovenous malformation (HP:0002390)) PMID:16542389
- EPHB4 (EPH receptor B4): green, (monoallelic; Capillary malformation-arteriovenous malformation 2, MIM#618196) PMID:27400125 PMID:28687708
- GDF2 (growth differentiation factor 2): green, (both monoallelic and biallelic; Telangiectasia, hereditary hemorrhagic, type 5 615506; pulmonary arteriovenous malformations) PMID:23972370 PMID:27081547
- GLMN (glomulin): green, (monoallelic; Glomuvenous malformations, MIM#	138000) PMID:23375657 PMID:30460983
- GNA11 (G protein subunit alpha 11): red, (other; Somatic hemangioma) PMID:30677207
- GNA14 (G protein subunit alpha 14): red, (other; Tufted angioma; Anastomosing hemangioma) PMID:31423605 PMID:31707589
- GNAQ (G protein subunit alpha q): red, (other; Sturge-Weber syndrome, somatic, mosaic 185300; Capillary malformations, congenital, 1, somatic, mosaic 163000) PMID:30920161
- GPAA1 (glycosylphosphatidylinositol anchor attachment 1): amber, (monoallelic; Vascular malformation, MONDO:0024291, GPAA1-related) PMID:32533362
- GPRASP1 (G protein-coupled receptor associated sorting protein 1): amber, (x-linked; Arteriovenous hemangioma/malformation, GPRASP1-related, MONDO:0001256) PMID:37787182
- HRAS (HRas proto-oncogene, GTPase): red, (other; Extracranial arteriovenous malformations; Vascular malformation/overgrowth syndromes) PMID:31637524 PMID:31160609
- KDR (kinase insert domain receptor): amber, (monoallelic; {Hemangioma, capillary infantile, susceptibility to} 602089; Hemangioma, capillary infantile, somatic 602089) PMID:30475086 PMID:7596435
- KRAS (KRas proto-oncogene, GTPase): red, (other; Arteriovenous malformation of the brain, somatic 108010; Vascular malformation) PMID:30677207 PMID:30544177
- KRIT1 (KRIT1 ankyrin repeat containing): green, (monoallelic; Cerebral cavernous malformations-1 116860; Cavernous malformations of CNS and retina 116860) PMID:29593473 PMID:16571644
- LRRC8C (leucine rich repeat containing 8 VRAC subunit C): amber, (monoallelic; TIMES syndrome MIM#621056) PMID:39623139
- MAP2K1 (mitogen-activated protein kinase kinase 1): red, (other; Intramuscular fast-flow vascular anomaly; Arteriovenous malformation) PMID:31486960 PMID:29461977
- MAP3K3 (mitogen-activated protein kinase kinase kinase 3): red, (other; Verrucous venous malformation) PMID:10700190 PMID:25728774
- MTOR (mechanistic target of rapamycin kinase): red, (other; Smith-Kingsmore syndrome 616638; Focal cortical dysplasia, type II, somatic 607341) PMID:28892148 PMID:29174369
- NRAS (NRAS proto-oncogene, GTPase): red, (other; Kaposiform lymphangiomatosis; Sporadic vascular malformation) PMID:30542204 PMID:29461977
- PDCD10 (programmed cell death 10): amber, (monoallelic; Cerebral cavernous malformations 3)
- PDGFRB (platelet derived growth factor receptor beta): green, (monoallelic; Kosaki overgrowth syndrome MIM#616592) PMID:32291752
- PIK3CA (phosphatidylinositol-4,5-bisphosphate 3-kinase catalytic subunit alpha): green, (monoallelic; Congenital Lipomatous Overgrowth, Vascular Malformations, and Epidermal Nevi; Megalencephaly-Capillary Malformation-Polymicrogyria Syndrome MIM#602501) PMID:22729224 PMID:23246288
- PIK3R1 (phosphoinositide-3-kinase regulatory subunit 1): red, (other; capillary and lymphatic malformation) PMID:29174369
- PIK3R2 (phosphoinositide-3-kinase regulatory subunit 2): red, (monoallelic; Megalencephaly-polymicrogyria-polydactyly-hydrocephalus syndrome 1 603387) PMID:22729224 PMID:28502725
- PTEN (phosphatase and tensin homolog): green, (monoallelic; Cowden syndrome 1, MIM# 158350; Bannayan-Riley-Ruvalcaba syndrome) PMID:32196895
- PTPN11 (protein tyrosine phosphatase non-receptor type 11): red, (monoallelic; LEOPARD syndrome 1 151100; Noonan syndrome 1 163950) PMID:27193571 PMID:24939587
- PTPN14 (protein tyrosine phosphatase non-receptor type 14): red, (biallelic; Choanal atresia and lymphedema 613611) PMID:22233626 PMID:29932521
- RASA1 (RAS p21 protein activator 1): green, (monoallelic; Capillary malformation-arteriovenous malformation, MIM# 608354) PMID:14639529 PMID:29891884
- SMAD4 (SMAD family member 4): green, (monoallelic; Juvenile polyposis/hereditary hemorrhagic telangiectasia syndrome, 175050)
- SOS1 (SOS Ras/Rac guanine nucleotide exchange factor 1): red, (monoallelic; Noonan syndrome 4 610733) PMID:29907801
- SOX18 (SRY-box transcription factor 18): green, (both monoallelic and biallelic; Hypotrichosis-lymphedema-telangiectasia syndrome, MIM#	607823; Hypotrichosis-lymphedema-telangiectasia-renal defect syndrome, MIM#	137940) PMID:12740761 PMID:24697860
- STAMBP (STAM binding protein): green, (biallelic; Microcephaly-capillary malformation syndrome, MIM# 614261) PMID:23542699
- TEK (TEK receptor tyrosine kinase): green, (monoallelic; Venous malformations, multiple cutaneous and mucosal 600195) PMID:19888299

Panel: Vascular Malformations_Germline
This panel contains genes that cause Mendelian vascular malformation disorders, particularly those presenting with skin lesions. Genes causing sporadic and congenital vascular malformations through somatic activating mutations are rated Red and labelled 'somatic'. This gene panel is maintained by the Royal Melbourne Hospital and is a consensus panel used by VCGS. If a sample of affected tissue is being tested, please use the Vascular Malformations_Somatic panel.
Parent terms: is a Cardiovascular disorders
